Cell type: Pancreatic endoderm cell, Undefined
Species: Homo sapiens
Database: CellMarker 2.0
Cell Ontology: CL:0000223
Papers: Cell-surface markers for the isolation of pancreatic cell types derived from human embryonic stem cells. Nature biotechnology 2011 (PMID 21804561)
Tissue: Undefined
Condition: normal

Marker genes (7):
- F3 (coagulation factor III, tissue factor): reported as CD142; experiment (PMID 21804561)
- FOXA2 (forkhead box A2): company (PMID )
- NEUROD1 (neuronal differentiation 1): company (PMID )
- NKX6-1 (NK6 homeobox 1): reported as NKX6.1; company (PMID )
- PAX6 (paired box 6): company (PMID )
- PDX1 (pancreatic and duodenal homeobox 1): company (PMID )
- SOX17 (SRY-box transcription factor 17): company (PMID )
